microRNA set: DRAM2
Species: Homo sapiens
Database: miEAA, NPInter precursor

microRNAs (6):
- hsa-mir-320a
- hsa-mir-6807
- hsa-mir-206
- hsa-mir-6838
- hsa-mir-107
- hsa-mir-122
